Organism: Danio rerio
Source: Alliance of Genome Resources curated wild-type expression
Aspect: zebrafish anatomy

Genes expressed here (25):
- aplnra (apelin receptor a): (Segmentation:14-19 somites, RNA in situ) PMID:26017639
- aplnrb (apelin receptor b): (Segmentation:14-19 somites, RNA in situ) PMID:26017639; (Segmentation:5-9 somites, RNA in situ) PMID:26017639
- cdh5 (cadherin 5): (Segmentation:14-19 somites, RNA in situ) PMID:23698350
- dusp5 (dual specificity phosphatase 5): (Segmentation:14-19 somites, RNA in situ) PMID:18927432
- ecscr (endothelial cell surface expressed chemotaxis and apoptosis regulator): (Segmentation:14-19 somites, RNA in situ) PMID:20086248
- emilin2a (elastin microfibril interfacer 2a): (Segmentation:14-19 somites, RNA in situ) PMID:18095348
- erg (ETS transcription factor ERG): (Segmentation:14-19 somites, RNA in situ) PMID:19027849; (Segmentation:5-9 somites, RNA in situ) PMID:19027849; 1 more
- esama (endothelial cell adhesion molecule a): (Segmentation:14-19 somites, RNA in situ) PMID:19504456
- etsrp (ETS1-related protein): (Segmentation:20-25 somites, RNA in situ) PMID:18723694; (Segmentation:5-9 somites, RNA in situ) PMID:23197652; 8 more
- fli1 (Fli-1 proto-oncogene, ETS transcription factor): (Segmentation:1-4 somites, RNA in situ) PMID:19864643; (Segmentation:5-9 somites, RNA in situ) PMID:32849832; 4 more
- flt1 (fms related receptor tyrosine kinase 1): (Segmentation:14-19 somites, RNA in situ) PMID:23698350
- flt4 (fms related receptor tyrosine kinase 4): (Segmentation:14-19 somites, RNA in situ) PMID:23698350
- gata2a (GATA binding protein 2a): (Segmentation:1-4 somites, RNA in situ) PMID:19864643; (Pharyngula:Prim-5, RNA in situ) PMID:19864643; 2 more
- hax1 (HCLS1 associated protein X-1): (Segmentation:20-25 somites, RNA in situ) PMID:32327498
- ikzf1 (IKAROS family zinc finger 1 (Ikaros)): (Segmentation:26+ somites, RNA in situ) PMID:19139076
- kdrl (kinase insert domain receptor like): (Segmentation:14-19 somites, RNA in situ) PMID:18326814; (Pharyngula:Prim-5, RNA in situ) PMID:23591790; 2 more
- lmo2 (LIM domain only 2 (rhombotin-like 1)): (Segmentation:10-13 somites, RNA in situ) PMID:19864643; (Pharyngula:Prim-5, RNA in situ) PMID:19864643; 8 more
- myb (MYB proto-oncogene, transcription factor): (Segmentation:20-25 somites, RNA in situ) PMID:32327498
- runx1 (RUNX family transcription factor 1): (Pharyngula:Prim-25, RNA in situ) PMID:25490269; (Pharyngula:Prim-5, RNA in situ) PMID:23591790; 2 more
- sox18 (SRY-box transcription factor 18): (Segmentation:14-19 somites, RNA in situ) PMID:18032732
- sox7 (SRY-box transcription factor 7): (Segmentation:14-19 somites, RNA in situ) PMID:18032732
- stab2 (stabilin 2): (Segmentation:20-25 somites, RNA in situ) PMID:19504456
- tal1 (T-cell acute lymphocytic leukemia 1): (Segmentation:5-9 somites, RNA in situ) PMID:28877957; (Segmentation:5-9 somites, RNA in situ) PMID:26961822; 10 more
- tie1 (tyrosine kinase with immunoglobulin-like and EGF-like domains 1): (Pharyngula:Prim-15, RNA in situ) PMID:18462713; (Segmentation:14-19 somites, RNA in situ) PMID:11861480; 4 more
- wfikkn2b (WAP, follistatin/kazal, immunoglobulin, kunitz and netrin domain containing 2b): (Hatching:Long-pec, RNA in situ) PMID:22937083

Structure: angioblastic mesenchymal cell
Identifier: ZFA:0009258
Synonyms: angioblast
Parent terms: is a anatomical entity; is a multi fate stem cell
